Conventional T(Tconv) cell, Spleen
Mus musculus, CellMarker 2.0

Papers: Immunological and Pathological Landscape of Dengue Serotypes 1-4 Infections in Immune-Competent Mice. Frontiers in immunology 2021 (PMID 34168651)
Tissue: Spleen
Condition: normal

Marker genes (1):
- Itgax (integrin alpha X): experiment (PMID 34168651)
